Organism: Schizosaccharomyces pombe
Source: Gene Ontology annotations
Aspect: molecular function
Evidence codes: IEA electronic annotation

Genes annotated directly (2):
- gda1 (guanosine diphosphatase): enables, IEA
- ynd1 (apyrase): enables, IEA

Further genes annotated to more specific terms (1):
- tnr3 (thiamine diphosphokinase Tnr3/ Nudix hydrolase fusion protein)

GO term: nucleoside diphosphate phosphatase activity
Catalysis of the reaction: a nucleoside diphosphate + H2O = a nucleoside monophosphate + phosphate.
Identifier: GO:0017110
Synonyms: nucleoside diphosphatase activity; nucleoside-diphosphatase activity
Parent terms: is a pyrophosphatase activity
Child terms with annotated genes: GDP phosphatase activity (2); CDP phosphatase activity (1); ADP phosphatase activity (1); 8-oxo-dGDP phosphatase activity (1); UDP phosphatase activity (2)
